Organism: Mus musculus
Source: Mouse Genome Informatics, Mammalian Phenotype annotations of single-gene genotypes

Genes whose perturbation gives this phenotype (7):
- Abhd2 (abhydrolase domain containing 2): Abhd2<em1Lshko>/Abhd2<+> PMID:34568325
- Acsl4 (acyl-CoA synthetase long-chain family member 4): Acsl4<tm1Tty>/Acsl4<+> PMID:11409893
- Aqp8 (aquaporin 8): Aqp8<tm1Ask>/Aqp8<tm1Ask> PMID:21117174
- Chst8 (carbohydrate sulfotransferase 8): Chst8<tm1.1Jub>/Chst8<tm1.1Jub> PMID:18431515
- Mir505 (microRNA 505): Mir505<em1Xhj>/Mir505<em1Xhj> PMID:30557853
- Tgfbr3l (transforming growth factor, beta receptor III-like): Tgfbr3l<em2Djb>/Tgfbr3l<em2Djb> PMID:34910520
- Tiparp (TCDD-inducible poly(ADP-ribose) polymerase): Tiparp<Gt(ROSA)79Sor>/Tiparp<Gt(ROSA)79Sor> PMID:19056881

Phenotype: increased corpora lutea number
greater than normal numbers of yellow endocrine body formed in the ovary after follicle rupture in a given oestrous cycle
Identifier: MP:0002681
Synonyms: increased number of corpora lutea
Parent terms: is a abnormal corpus luteum morphology
